Relations of Homo sapiens NXNL2 in curated interaction databases, through Pathway Commons

NXNL2 interacts with B3GNT2 (BioGRID) [PMID 33961781]; GRIN2A (BioGRID) [PMID 33961781]; PDCL (BioGRID) [PMID 33961781]; TUBA1A (BioGRID) [PMID 33961781]; USP19 (BioGRID) [PMID 33961781].